# Cow milk allergy

Organism: Homo sapiens
Source: Enrichr library DisGeNET
Set type: genes associated with a disease
Resource: https://www.disgenet.org

Genes (12):
RBM45, HLA-DRB1, FOXP3, LALBA, TSLP, GATA3, IL7R, STAT6, RBM8A, ISG20, LOC102723971, IL2RA
